# Prolidase Deficiency (PD)

Organism: Mus musculus
Source: PathWhiz, Enrichment Map gene sets
Note: members projected from human orthologs

Genes (20):
Aldh4a1 Arg1 Asl Ass1 Ckb Cps1 Dao Eprs1 Gamt Gatm Glud1 Got1 Nos1 Oat Otc P4ha3 Prodh Pycr2 Rars2 Slc25a15

Identifier: PW000083
